# caudal fin skeleton

Organism: Danio rerio
Source: Alliance of Genome Resources curated wild-type expression
Aspect: zebrafish anatomy

Median fin skeleton supporting the caudal fin.

Genes expressed here (10):
- postna (periostin, osteoblast specific factor a): (Adult, mass spec) PMID:24608635
- pla2g12b (phospholipase A2, group XIIB): (Larval:Days 21-29, mass spec) PMID:24608635
- gja1b (gap junction protein alpha 1b): (Juvenile:Days 45-89, RNA in situ) PMID:15649473
- fstl1b (follistatin like 1b): (Larval:Days 21-29, mass spec) PMID:24608635
- myoc (myocilin): (Adult, mass spec) PMID:24608635
- igfbp2a (insulin like growth factor binding protein 2a): (Larval:Days 21-29, mass spec) PMID:24608635
- ptgdsb.1 (prostaglandin D2 synthase b, tandem duplicate 1): (Adult, mass spec) PMID:24608635
- tfpia (tissue factor pathway inhibitor a): (Larval:Days 21-29, mass spec) PMID:24608635
- bglap (bone gamma-carboxyglutamate protein): (Juvenile:Days 30-44, immunohistochemistry) PMID:16458082
- ogna (osteoglycin, paralog a): (Adult, mass spec) PMID:24608635

Further genes annotated to more specific terms (60):
- adamts9 (ADAM metallopeptidase with thrombospondin type 1 motif, 9)
- admp (anti-dorsalizing morphogenic protein)
- apbb2b (amyloid beta precursor protein binding family B member 2b)
- apoeb (apolipoprotein Eb)
- bmp2b (bone morphogenetic protein 2b)
- bmp4 (bone morphogenetic protein 4)
- ccn2b (cellular communication network factor 2b)
- cdkn1ca (cyclin dependent kinase inhibitor 1Ca)
- chrd (chordin)
- clu (clusterin)
- cmn (calymmin)
- col27a1a (collagen, type XXVII, alpha 1a)
- col27a1b (collagen, type XXVII, alpha 1b)
- col2a1a (collagen, type II, alpha 1a)
- col2a1b (collagen, type II, alpha 1b)
- col5a3a (collagen, type V, alpha 3a)
- cpe (carboxypeptidase E)
- crip2 (cysteine rich protein 2)
- dlx5a (distal-less homeobox 5a)
- edar (ectodysplasin A receptor)
- fgf4 (fibroblast growth factor 4)
- fosb (FosB proto-oncogene, AP-1 transcription factor subunit)
- fosl2 (FOS like 2, AP-1 transcription factor subunit)
- grhprb (glyoxylate and hydroxypyruvate reductase b)
- igf2a (insulin like growth factor 2a)
- ihha (Indian hedgehog signaling molecule a)
- ihhb (Indian hedgehog signaling molecule b)
- klf2a (KLF transcription factor 2a)
- lepr (leptin receptor)
- lft1 (lefty1)
- mettl14 (methyltransferase 14, N6-adenosine-methyltransferase non-catalytic subunit)
- mmp15b (matrix metallopeptidase 15b)
- msmo1 (methylsterol monooxygenase 1)
- ndst3 (N-deacetylase/N-sulfotransferase (heparan glucosaminyl) 3)
- nog3 (noggin 3)
- pdzrn3b (PDZ domain containing RING finger 3b)
- prss12 (serine protease 12)
- ptk2ab (protein tyrosine kinase 2ab)
- pxna (paxillin a)
- sall1a (spalt-like transcription factor 1a)
- sb:cb166 (sb:cb166)
- sbno2b (strawberry notch homolog 2b)
- sema3d (sema domain, immunoglobulin domain (Ig), short basic domain, secreted, (semaphorin) 3D)
- shha (sonic hedgehog signaling molecule a)
- slc30a7 (solute carrier family 30 member 7)
- smad1 (SMAD family member 1)
- smoc2 (SPARC related modular calcium binding 2)
- sod3b (superoxide dismutase 3, extracellular b)
- sox9a (SRY-box transcription factor 9a)
- sp5l (Sp5 transcription factor-like)
- spock3 (SPARC (osteonectin), cwcv and kazal like domains proteoglycan 3)
- tbx2b (T-box transcription factor 2b)
- tbxta (T-box transcription factor Ta)
- tll1 (tolloid-like 1)
- trib3 (tribbles pseudokinase 3)
- twist2 (twist2)
- uba6 (ubiquitin like modifier activating enzyme 6)
- ugt8 (UDP glycosyltransferase 8)
- wnt9b (wingless-type MMTV integration site family, member 9B)
- yy1a (YY1 transcription factor a)

Identifier: ZFA:0000862
Parent terms: is a axial fin skeleton; part of caudal fin
Child terms with annotated genes: urostyle (2); hypural (20); epural (1); preural vertebra (3); specialized hemal arch and spine (20); caudal fin lepidotrichium (12); notochord posterior region (35)
